Disease: Drug-Induced Dyskinesia
Species: Homo sapiens
Database: Rat Genome Database disease ontology annotations
Description: Abnormal movements, including HYPERKINESIS; HYPOKINESIA; TREMOR; and DYSTONIA, associated with the use of certain medications or drugs. Muscles of the face, trunk, neck, and extremities are most commonly affected. Tardive dyskinesia refers to abnormal hyperkinetic movements of the muscles of the face, tongue, and neck associated with the use of neuroleptic agents (see ANTIPSYCHOTIC AGENTS). (Adams et al., Principles of Neurology, 6th ed, p1199)
Identifier: DOID:9008394
Synonyms: Drug-Induced Dyskinesias; Medication Induced Dyskinesia
Parent terms: is a toxic encephalopathy; is a Drug-Related Side Effects and Adverse Reactions; is a Dyskinesias
Child terms with annotated genes: Tardive Dyskinesia (3)
Evidence codes: EXP inferred from experiment; IAGP association of genotype and phenotype; ISO sequence orthology

Genes annotated directly (31):
- ABAT (4-aminobutyrate aminotransferase): ISO PMID:6445277; ISO PMID:7740056
- CACNA1D (calcium voltage-gated channel subunit alpha1 D): ISO PMID:18947822
- CAT (catalase): EXP from CTD PMID:19109989
- CCK (cholecystokinin): EXP from CTD PMID:2320253
- COMT (catechol-O-methyltransferase): ISO PMID:16437585
- CYP2D6 (cytochrome P450 family 2 subfamily D member 6 (gene/pseudogene)): IAGP PMID:12629505
- DBN1 (drebrin 1): ISO PMID:23241013
- DDC (dopa decarboxylase): ISO PMID:20232137
- DRD1 (dopamine receptor D1): EXP from CTD PMID:10858612
- DRD2 (dopamine receptor D2): EXP from CTD PMID:10534246; ISO PMID:18707801
- DRD3 (dopamine receptor D3): EXP from CTD PMID:20945430
- EGR1 (early growth response 1): ISO PMID:22153973
- FOSB (FosB proto-oncogene, AP-1 transcription factor subunit): EXP from CTD PMID:17219962
- GAD1 (glutamate decarboxylase 1): EXP from CTD PMID:9767399
- GCH1 (GTP cyclohydrolase 1): EXP from CTD PMID:15659429
- GDNF (glial cell derived neurotrophic factor): EXP from CTD PMID:11168568
- GLUL (glutamate-ammonia ligase): ISO PMID:6445277
- GRK6 (G protein-coupled receptor kinase 6): ISO PMID:20410529
- GSK3B (glycogen synthase kinase 3 beta): treatment, ISO PMID:26997328
- HOMER1 (homer scaffold protein 1): EXP from CTD PMID:24126708
- HTR1A (5-hydroxytryptamine receptor 1A): ISO PMID:21352823
- MAPT (microtubule associated protein tau): treatment, ISO PMID:25511986
- MTOR (mechanistic target of rapamycin kinase): treatment, ISO PMID:23938307
- PDYN (prodynorphin): EXP from CTD PMID:21737418 | severity, ISO PMID:21737418 | treatment, ISO PMID:10869049; ISO PMID:17884291
- PENK (proenkephalin): EXP from CTD PMID:9767399; ISO PMID:20456008 | disease progression, ISO PMID:26113400 | treatment, ISO PMID:10869049
- PPP1R1B (protein phosphatase 1 regulatory inhibitor subunit 1B): treatment, ISO PMID:27771532
- RASGRF1 (Ras protein specific guanine nucleotide releasing factor 1): EXP from CTD PMID:21115823
- RELA (RELA proto-oncogene, NF-kB subunit): ISO PMID:18590723
- RGS4 (regulator of G protein signaling 4): treatment, ISO PMID:24969021
- RGS9 (regulator of G protein signaling 9): EXP from CTD PMID:18160641
- TH (tyrosine hydroxylase): EXP from CTD PMID:15659429

Further genes annotated to more specific terms (2):
CYP1A2, SOD2
